# ADAMTS2

Organism: Homo sapiens
Source: Enrichr library BioPlex 2017
Set type: proteins that physically interact with the named protein or belong to its complex
Resource: http://bioplex.hms.harvard.edu/

Genes (14):
- IDS (iduronate 2-sulfatase)
- SLAMF1 (signaling lymphocytic activation molecule family member 1)
- ST8SIA4 (ST8 alpha-N-acetyl-neuraminide alpha-2,8-sialyltransferase 4)
- LYPD4 (LY6/PLAUR domain containing 4)
- DKKL1 (dickkopf like acrosomal protein 1)
- PRG2 (proteoglycan 2, pro eosinophil major basic protein)
- CD1B (CD1b molecule)
- ADAM30 (ADAM metallopeptidase domain 30)
- ADAM2 (ADAM metallopeptidase domain 2)
- TCTN2 (tectonic family member 2)
- CLEC12A (C-type lectin domain family 12 member A)
- SUSD4 (sushi domain containing 4)
- TMPRSS11B (transmembrane serine protease 11B)
- ADAMTS4 (ADAM metallopeptidase with thrombospondin type 1 motif 4)
